Organism: Arabidopsis thaliana
Source: AGRIS AtRegNet

Confirmed direct targets, PMID 25533953 (1):
PAL4

Transcription factor: BME3 (AT3G54810)
